# EPIDERMAL CELL

Organism: Homo sapiens
Source: Enrichr library TISSUES Curated 2025
Set type: genes or proteins expressed in a tissue or cell type
Resource: https://tissues.jensenlab.org/Search

Genes (187):
ITGB3, S100A7, RAB27A, TECR, ARL6IP5, DSG1, MELK, SH3BGRL3, CHRFAM7A, CGGBP1, LAMA4, RNF4, LIPN, EIF3A, GLRX3, RNF31, PSMB3, PPHLN1, IGF1R, TP63, CELA1, ALOX12B, PDIA3, GADD45GIP1, DST,
DZANK1, USP15, BNIP3L, PI3, CCNDBP1, APOBEC3B, TPM4, DEFB103B, COPS7A, DDR1, PTBP1, TGM1, KRTCAP2, SAP18, UBE3A, GHITM, NRBF2, STIP1, PTK2, HRNR, CHRNA3, CCNE2, S100A2, YWHAQ, REXO2,
RAB23, EPN3, PSMA5, GPR143, RAB11FIP5, EIF2AK1, KRT75, UBAP2L, ENTPD3, DHRS9, GJB6, LIPM, CALR, DSC3, TUBA1B, CXCL10, KRT10, CHRM5, KRT16, KLF2, RBBP4, APEX1, EEF1B2, ATIC, ITGA6,
RDH16, SGK1, GBP2, S100A9, EVPL, FZD9, DDX11, ZNF622, SLC7A8, PADI3, CORO1A, LIPK, CNFN, YWHAB, ALG8, CANX, YWHAH, ELP5, FLG2, PTK6, TPM3, HNRNPH3, AIG1, MST1R, CXCL9,
CCDC80, DDR2, KRT7, TMEM45A, VPS4A, RO60, HNRNPL, FOXE1, GDI1, KRTAP5-3, CASP14, ATP2C1, TPT1, SUGCT, CXCL11, TWF2, DDX56, SNAI2, SPRR2E, VAV3, KRT19, HNRNPH1, APOBEC3A_B, DEFB103A, CITED1,
FLNB, SPRR1A, CARMIL2, PSMB2, MTIF3, ENTPD6, FABP5, PLAAT4, SERPINB1, NACC1, ENTPD2, ITGB6, RAB30, TSC22D3, SRI, IVL, S100A11, LAMC2, IL36G, SPINK5, SPRR3, PSMB4, SPRR2D, SYPL1, FRMD6,
TMEM9, FLOT2, ABCB5, TFDP2, RAB27B, CALU, RAB31, BNC1, S100A10, PSME1, LITAF, KRTCAP3, FGFR3, CD44, AMPD3, KRT6B, SPRR1B, VPS25, PNN, PERP, WARS1, RNASE7, NCAPG, DNAJC5, COL7A1,
MICOS10-NBL1, ANGPTL4, S100A8, UBE2Q1, CSTA, RHEB, SDR16C5, PPL, KLK6, PRDX2, PRELID1, FCRLA
